# Urinary Incontinence

Organism: Homo sapiens
Source: Rat Genome Database disease ontology annotations
Evidence codes: IAGP association of genotype and phenotype; ISO sequence orthology

Involuntary loss of URINE, such as leaking of urine. It is a symptom of various underlying pathological processes. Major types of incontinence include URINARY URGE INCONTINENCE and URINARY STRESS INCONTINENCE.

Genes annotated directly (35):
- ADRA1A (adrenoceptor alpha 1A): ISO PMID:16890732
- AFG2A (AAA ATPase AFG2A): IAGP from ClinVar PMID:25741868
- ANO10 (anoctamin 10): IAGP from ClinVar PMID:25741868
- BRSK2 (BR serine/threonine kinase 2): IAGP from ClinVar PMID:25741868
- CDH23 (cadherin related 23): IAGP from ClinVar PMID:25741868
- CHD2 (chromodomain helicase DNA binding protein 2): IAGP from ClinVar PMID:25384982
- CP (ceruloplasmin): IAGP from ClinVar PMID:16629161
- CPT2 (carnitine palmitoyltransferase 2): IAGP from ClinVar PMID:10090476
- CSF1R (colony stimulating factor 1 receptor): IAGP from ClinVar PMID:25741868
- DARS1 (aspartyl-tRNA synthetase 1): IAGP from ClinVar; IAGP from ClinVar PMID:28492532
- DDC (dopa decarboxylase): IAGP from ClinVar PMID:25001633
- DEPDC5 (DEP domain containing 5, GATOR1 subcomplex subunit): IAGP from ClinVar PMID:23542697
- FA2H (fatty acid 2-hydroxylase): IAGP from ClinVar PMID:25741868
- GATAD2B (GATA zinc finger domain containing 2B): IAGP from ClinVar PMID:25741868
- GBE1 (1,4-alpha-glucan branching enzyme 1): IAGP from ClinVar PMID:14755501; IAGP from ClinVar PMID:25741868
- GRIN1 (glutamate ionotropic receptor NMDA type subunit 1): IAGP from ClinVar PMID:28492532
- HTR2A (5-hydroxytryptamine receptor 2A): IAGP PMID:17713649
- LAMA2 (laminin subunit alpha 2): IAGP from ClinVar PMID:25741868
- MAPK1 (mitogen-activated protein kinase 1): ISO PMID:22950999
- MBOAT7 (membrane bound acylglycerophosphatidylinositol O-acyltransferase MBOAT7): IAGP from ClinVar PMID:25741868
- NPC1 (NPC intracellular cholesterol transporter 1): IAGP from ClinVar PMID:10521290
- PAK3 (p21 (RAC1) activated kinase 3): IAGP from ClinVar PMID:25741868
- PIGT (phosphatidylinositol glycan anchor biosynthesis class T): IAGP from ClinVar PMID:25741868
- PLCG2 (phospholipase C gamma 2): IAGP from ClinVar PMID:25741868
- POLR3B (RNA polymerase III subunit B): IAGP from ClinVar PMID:25339210
- PTCH1 (patched 1): IAGP from ClinVar PMID:16301862
- PURA (purine rich element binding protein A): IAGP from ClinVar PMID:25741868
- RERE (arginine-glutamic acid dipeptide repeats): IAGP from ClinVar PMID:25741868
- SCN8A (sodium voltage-gated channel alpha subunit 8): IAGP from ClinVar PMID:25741868
- SLC12A6 (solute carrier family 12 member 6): IAGP from ClinVar PMID:25741868
- SPG11 (SPG11 vesicle trafficking associated, spatacsin): IAGP from ClinVar PMID:19194956
- SPTLC1 (serine palmitoyltransferase long chain base subunit 1): IAGP from ClinVar PMID:11242114
- TRPV4 (transient receptor potential cation channel subfamily V member 4): IAGP from ClinVar PMID:15152081
- TRRAP (transformation/transcription domain associated protein): IAGP from ClinVar; IAGP from ClinVar PMID:25741868; IAGP from ClinVar PMID:28492532
- VCP (valosin containing protein): IAGP from ClinVar PMID:28492532

Genes annotated directly: IAGP from ClinVar (7):
RPL10, TRAPPC9, MED13L, EIF2S3, CIC, ASPM, GYS2

Further genes annotated to more specific terms (3):
- ELN (elastin)
- LOXL1 (lysyl oxidase like 1)
- RGS2 (regulator of G protein signaling 2)

Identifier: DOID:9006880
Parent terms: is a Urination Disorders; is a Lower Urinary Tract Symptoms
Child terms with annotated genes: Urinary Incontinence, Stress (3)
